FLI1 human tf ARCHS4 coexpression
Homo sapiens, Enrichr library ARCHS4 TFs Coexp

Set type: genes whose expression correlates most with the named gene across public RNA-seq samples
Resource: http://amp.pharm.mssm.edu/archs4

Genes (299):
HLA-E, CD300LB, IFI16, CYBA, HLA-A, R3HDM4, MOB3A, KIAA0040, IKZF1, RNF166, CARD11, CYBB, CTSS, GNAI2, LILRA1, AOAH, MSN, SYNE3, TLR8, DENND3, GIMAP8, CCDC88B, MYO1F, CYBC1, SIGLEC5,
SPI1, CTD-2207O23.3, HLA-B, SASH3, NOD2, RASGRP4, ATP2A3, RPS6KA1, PSTPIP1, CXCR1, P2RY13, RAC2, GIMAP4, MAPK14, RIPOR2, MAP3K3, S1PR4, SMAP2, PTPRJ, TYK2, LILRA2, MBNL1, LRRC25, MYD88, CLEC7A,
NCF1B, EMB, TAGLN2, RCSD1, ADAM8, GRK2, SSH2, RGS14, TMEM71, RASSF5, IFITM2, BTN3A1, IRAK3, MPEG1, VNN2, SIRPB1, ADGRG3, ABTB1, RASA3, ARHGAP45, PARP8, SIPA1, C11orf21, RGS19, LCP2,
WAS, BTN3A3, FCGR3A, MCL1, ZDHHC18, TLR1, RASGRP2, THEMIS2, FES, PPM1M, SEPTIN6, DOCK8, RIN3, CTB-133G6.1, PLEK, IL16, AC018755.18, LST1, XPO6, LAPTM5, DEF6, ADGRE5, KCNAB2, SHKBP1, MYO1G,
TXNIP, CARD8, CPPED1, FGD3, FERMT3, CFP, ARHGDIB, ARHGAP9, NCF1, CYTH1, DOK3, TAGAP, SYK, SIRPB2, ARHGAP30, DOCK2, CSK, LYN, HRH2, NCF1C, ARHGEF1, VSIR, FGL2, JAK1, TRANK1,
GPSM3, TNFRSF10C, LRCH4, NFAM1, DPEP2, MAX, CASP1, ARHGAP4, DOCK11, GCA, CEACAM3, EVI2B, BTK, TLR6, ADGRE2, GIMAP1, STAT6, MAP4K2, STAT5B, SH3BP1, UNC13D, UBA7, TBC1D10C, ALOX5, PRKCD,
KLF13, HCK, SIGLEC10, FCGR3B, TMC8, MNDA, SLC12A6, IRF1, JAML, PTPN6, TLN1, PLXNC1, ARRB2, PLCB2, GLT1D1, ITGA4, CD53, VASP, ARAP1, CSF2RB, STXBP2, PBXIP1, SNX20, NLRC5, SORL1,
CLEC12A, ADCY7, SLC12A9, NBEAL2, CHST15, INPP5D, CD1D, RBL2, CTDSP1, LGALS9, SAMHD1, CASP4, NCF4, CD37, GMIP, FRAT1, EFHD2, ITGB2, SELL, CELF2, CDC42SE1, APBB1IP, NCKAP1L, VAV1, ITGAL,
FYB1, FMNL1, CCND3, ADGRE3, LIMD2, ARHGAP27, FCN1, CASP8, C19orf38, NCF2, ITSN2, TBXAS1, HCLS1, RASAL3, PTAFR, ADGRE1, IRF2, PRAM1, NADK, PIK3CD, CCR3, TMC6, IL17RA, MFNG, YPEL3,
RASSF2, KLF2, RASSF3, GVINP1, MEFV, DYSF, FPR2, NLRC4, LMO2, LCP1, STX11, JAK3, CD300A, HLA-C, TGFB1, FAM53B, PREX1, RAB37, AKNA, ETS1, IL10RA, SELPLG, FAM78A, CCDC88C, PTK2B,
ARHGEF6, HACD4, PARVG, NRROS, ACAP1, TLR4, CXCR2, P2RY8, STK4, TRAF3IP3, IL6R, LILRB3, SUN2, PPP1R18, CCDC69, TSPAN32, SH3BP2, ATG16L2, TMEM154, FPR1, PPM1F, LSP1, CORO1A, DENND1C, PTPRC,
ITGAM, STARD5, STK10, COTL1, ICAM3, PSD4, GIMAP6, RNPEPL1, RNF149, CYTH4, NHSL2, PTPN18, ABCA7, FGR, PRKCH, GRK6, SEMA4D, ARHGAP25, SIGLEC14, CD244, GAPT, PECAM1, P2RX1, CD93
